# Carcinoma, Pancreatic Ductal

Organism: Homo sapiens
Source: DisGeNET, curated associations
Class: Neoplastic Process

Associated genes (24):
- CDKN2A (cyclin dependent kinase inhibitor 2A): score 0.34; CTD; 1 papers
- VEGFA (vascular endothelial growth factor A): score 0.34; CTD; 1 papers
- KRAS (KRas proto-oncogene, GTPase): score 0.33; CTD; 2 papers
- ARG2 (arginase 2): score 0.31; CTD; 1 papers
- MSLN (mesothelin): score 0.31; CTD; 3 papers
- JAG1 (jagged canonical Notch ligand 1): score 0.30; CTD; 1 papers
- AGTR1 (angiotensin II receptor type 1): score 0.30; CTD; 1 papers
- DNMT1 (DNA methyltransferase 1): score 0.30; CTD; 1 papers
- DTX1 (deltex E3 ubiquitin ligase 1): score 0.30; CTD; 1 papers
- HES1 (hes family bHLH transcription factor 1): score 0.30; CTD; 1 papers
- HSPA1A (heat shock protein family A (Hsp70) member 1A): score 0.30; CTD; 1 papers
- HSPA1B (heat shock protein family A (Hsp70) member 1B): score 0.30; CTD; 1 papers
- JAG2 (jagged canonical Notch ligand 2): score 0.30; CTD; 1 papers
- NFE2L2 (NFE2 like bZIP transcription factor 2): score 0.30; CTD; 1 papers
- NOTCH1 (notch receptor 1): score 0.30; CTD; 1 papers
- NOTCH3 (notch receptor 3): score 0.30; CTD; 1 papers
- NOTCH4 (notch receptor 4): score 0.30; CTD; 1 papers
- STK11 (serine/threonine kinase 11): score 0.30; CTD; 1 papers
- NDRG1 (N-myc downstream regulated 1): score 0.30; CTD; 1 papers
- DTX4 (deltex E3 ubiquitin ligase 4): score 0.30; CTD; 1 papers
- HEY1 (hes related family bHLH transcription factor with YRPW motif 1): score 0.30; CTD; 1 papers
- HEY2 (hes related family bHLH transcription factor with YRPW motif 2): score 0.30; CTD; 1 papers
- MIR142 (microRNA 142): score 0.30; CTD; 1 papers
- MIR873 (microRNA 873): score 0.30; CTD; 1 papers

UMLS: C0887833
